Organism: Drosophila melanogaster
Source: Gene Ontology annotations
Aspect: molecular function
Evidence codes: IBA biological aspect of ancestor; IDA direct assay; ISM sequence model

Genes annotated directly (1):
- GlyT (Glycine transporter): enables, IDA PMID:28380364; IBA; ISM PMID:16916974

Genes annotated directly: enables, IBA (7):
CG13794 CG13793 CG31904 blot CG33296 CG13796 CG13795

GO term: glycine:sodium symporter activity
Enables the transfer of a solute or solutes from one side of a membrane to the other according to the reaction: glycine(out) + Na+(out) = glycine(in) + Na+(in).
Identifier: GO:0015375
Parent terms: is a neutral L-amino acid:sodium symporter activity; is a organic acid:sodium symporter activity; is a glycine transmembrane transporter activity
